RTN3
Homo sapiens, miEAA, NPInter mature

microRNAs (166):
hsa-miR-100-3p, hsa-miR-103a-2-5p, hsa-miR-103b, hsa-miR-107, hsa-miR-1178-3p, hsa-miR-1184, hsa-miR-1226-3p, hsa-miR-1248, hsa-miR-1252-5p, hsa-miR-1253, hsa-miR-1255a, hsa-miR-1255b-5p, hsa-miR-1261, hsa-miR-127-3p, hsa-miR-1277-3p, hsa-miR-1278, hsa-miR-1279, hsa-miR-129-1-3p, hsa-miR-129-2-3p, hsa-miR-1301-3p, hsa-miR-1304-5p, hsa-miR-1321, hsa-miR-1323, hsa-miR-1324, hsa-miR-147a,
hsa-miR-148a-3p, hsa-miR-148b-3p, hsa-miR-149-3p, hsa-miR-152-3p, hsa-miR-154-3p, hsa-miR-155-3p, hsa-miR-15a-3p, hsa-miR-15b-3p, hsa-miR-16-1-3p, hsa-miR-1825, hsa-miR-185-3p, hsa-miR-186-3p, hsa-miR-195-3p, hsa-miR-1972, hsa-miR-19a-3p, hsa-miR-19b-1-5p, hsa-miR-19b-2-5p, hsa-miR-205-3p, hsa-miR-205-5p, hsa-miR-2116-3p, hsa-miR-2117, hsa-miR-22-3p, hsa-miR-221-3p, hsa-miR-224-3p, hsa-miR-25-3p,
hsa-miR-26a-1-3p, hsa-miR-26a-2-3p, hsa-miR-29a-3p, hsa-miR-29b-1-5p, hsa-miR-29b-2-5p, hsa-miR-29c-3p, hsa-miR-302a-3p, hsa-miR-302b-3p, hsa-miR-3065-3p, hsa-miR-30b-3p, hsa-miR-30c-1-3p, hsa-miR-30c-2-3p, hsa-miR-3121-3p, hsa-miR-3122, hsa-miR-3130-3p, hsa-miR-3131, hsa-miR-3134, hsa-miR-3141, hsa-miR-3151-5p, hsa-miR-3153, hsa-miR-3154, hsa-miR-3155a, hsa-miR-3157-5p, hsa-miR-3166, hsa-miR-3174,
hsa-miR-3180-3p, hsa-miR-3185, hsa-miR-3192-5p, hsa-miR-3196, hsa-miR-3199, hsa-miR-320a-3p, hsa-miR-320b, hsa-miR-320c, hsa-miR-320d, hsa-miR-331-3p, hsa-miR-335-3p, hsa-miR-34b-3p, hsa-miR-362-3p, hsa-miR-367-3p, hsa-miR-378a-5p, hsa-miR-383-5p, hsa-miR-424-3p, hsa-miR-425-3p, hsa-miR-4252, hsa-miR-4257, hsa-miR-4264, hsa-miR-4269, hsa-miR-4270, hsa-miR-4289, hsa-miR-4292,
hsa-miR-4298, hsa-miR-4306, hsa-miR-4311, hsa-miR-4325, hsa-miR-448, hsa-miR-449b-3p, hsa-miR-452-3p, hsa-miR-4644, hsa-miR-483-3p, hsa-miR-484, hsa-miR-486-3p, hsa-miR-496, hsa-miR-497-3p, hsa-miR-498-5p, hsa-miR-499a-3p, hsa-miR-500b-5p, hsa-miR-508-3p, hsa-miR-512-3p, hsa-miR-517-5p, hsa-miR-517c-3p, hsa-miR-518a-3p, hsa-miR-522-3p, hsa-miR-527, hsa-miR-542-3p, hsa-miR-545-3p,
hsa-miR-548a-3p, hsa-miR-548a-5p, hsa-miR-548b-3p, hsa-miR-548c-3p, hsa-miR-548d-3p, hsa-miR-548e-3p, hsa-miR-548f-3p, hsa-miR-548g-3p, hsa-miR-548h-5p, hsa-miR-548i, hsa-miR-548j-5p, hsa-miR-548k, hsa-miR-548l, hsa-miR-548n, hsa-miR-548o-3p, hsa-miR-548t-5p, hsa-miR-548w, hsa-miR-551b-3p, hsa-miR-557, hsa-miR-559, hsa-miR-573, hsa-miR-575, hsa-miR-589-3p, hsa-miR-590-3p, hsa-miR-600,
hsa-miR-611, hsa-miR-617, hsa-miR-623, hsa-miR-628-3p, hsa-miR-642a-5p, hsa-miR-657, hsa-miR-671-3p, hsa-miR-759, hsa-miR-760, hsa-miR-767-3p, hsa-miR-802, hsa-miR-885-3p, hsa-miR-888-3p, hsa-miR-935, hsa-miR-938, hsa-miR-942-5p
